InterPro Predicted Protein Domain Annotations
Organism: Homo sapiens
Source: Harmonizome
Protein domains predicted for gene products based on sequence similarity to known domain signatures

NSF attachment protein: NAPA, NAPB, NAPG
Protein of unknown function DUF4538: SMIM20
Galectin-1: LGALS1
Protein of unknown function DUF4564: CYBC1
T-cell immunomodulatory protein: ITFG1
Protein of unknown function DUF2373: CHLSN
GREB1-like: GREB1L
Disulphide isomerase: P4HB, PDIA3, PDIA4, PDIA6, TXNDC5
Protein of unknown function DUF3469: CDKN2AIP, XTBD1
Melanocortin receptor: MC3R, MC4R, MC5R
Nuclear transition protein 2: TNP2
Lysozyme C: LYZ
Serpin B9/maspin: SERPINB5, SERPINB9
Protein of unknown function DUF2454: TTI2
FAM21/CAPZIP domain: WASHC2A, WASHC2C, RCSD1
Protein of unknown function DUF781: C6orf58
CXC chemokine receptor 1/2: CXCR1, CXCR2
F-box only protein 31: FBXO31
Protein of unknown function DUF4522: C4orf36
Protein of unknown function DUF2870: CFAP298
MRG domain: MORF4L1, MORF4L2, MSL3
Astrocytic phosphoprotein PEA-15: PEA15
Protein C10: C12orf57
Eight-Twenty-One: CBFA2T2, CBFA2T3, RUNX1T1
Domain of unknown function DUF4524: C5orf34
Uncharacterised domain DM10: EFHC1, EFHC2, NME7
Protein of unknown function DUF4558: CFAP141
Collagenase NC10/endostatin: COL15A1, COL18A1
ADP-ribosylation/Crystallin J1: ADPRH, ADPRHL1, ADPRS
Galectin-4/6: LGALS4
